Disease: Charcot-Marie-Tooth disease dominant intermediate B
Species: Mus musculus
Database: Alliance of Genome Resources disease annotations
Description: A Charcot-Marie-Tooth disease intermediate type that has material basis in mutation in the gene encoding dynamin-2 (DNM2).
Identifier: DOID:0110197
Synonyms: Charcot-Marie-Tooth Neuropathy, Dominant Intermediate B; CMTDI1; CMTDIB; DI-CMTB; DNM2-related intermediate Charcot-Marie-Tooth neuropathy
Parent terms: is a Charcot-Marie-Tooth disease intermediate type; is a autosomal dominant disease
Evidence codes: IEA electronic annotation

Associated genes (2):
- Mx2 (MX dynamin-like GTPase 2): implicated via orthology, IEA based on VPS1 (Sce)
- Dnm2 (dynamin 2): implicated via orthology, IEA based on DNM2 (Hsa)
